Organism: Xenopus laevis
Source: Gene Ontology annotations
Aspect: biological process
Evidence codes: ISS sequence or structural similarity

Genes annotated directly (2):
- ube2s.L (ubiquitin conjugating enzyme E2 S L homeolog): acts upstream of or within, ISS
- ube2s.S (ubiquitin conjugating enzyme E2 S S homeolog): acts upstream of or within, ISS

GO term: positive regulation of ubiquitin protein ligase activity
Any process that activates or increases the frequency, rate or extent of ubiquitin protein ligase activity.
Identifier: GO:1904668
Synonyms: positive regulation of protein ubiquitination activity; up regulation of protein ubiquitination activity; up regulation of ubiquitin ligase activity; up regulation of ubiquitin protein ligase activity; up-regulation of protein ubiquitination activity; up-regulation of ubiquitin ligase activity
Parent terms: is a positive regulation of ubiquitin-protein transferase activity; is a regulation of ubiquitin protein ligase activity
